Organism: Saccharomyces cerevisiae S288C
Source: Gene Ontology annotations
Aspect: biological process
Evidence codes: IGI genetic interaction

Genes annotated directly (3):
- IGO1 (phosphatase regulator): involved in, IGI with CCR4, IGO2 PMID:20471941; IGI with DHH1, IGO2 PMID:20471941
- IGO2 (phosphatase regulator): involved in, IGI with CCR4, IGO1 PMID:20471941; IGI with DHH1, IGO1 PMID:20471941
- NAB2 (mRNA-binding protein NAB2): involved in, IGI with DIS3 PMID:26119729; IGI with RRP6 PMID:26119729

GO term: negative regulation of nuclear-transcribed mRNA catabolic process, deadenylation-dependent decay
Any process that stops, prevents or reduces the frequency, rate or extent of nuclear-transcribed mRNA catabolic process, deadenylation-dependent decay.
Identifier: GO:1900152
Synonyms: down regulation of deadenylation-dependent mRNA decay; down regulation of mRNA breakdown, deadenylation-dependent decay; down regulation of mRNA catabolic process, deadenylation-dependent; down regulation of mRNA catabolic process, deadenylylation-dependent; down regulation of mRNA catabolism, deadenylation-dependent; down regulation of mRNA catabolism, deadenylylation-dependent
Parent terms: is a regulation of nuclear-transcribed mRNA catabolic process, deadenylation-dependent decay; is a negative regulation of mRNA catabolic process
Regulates: negatively regulates nuclear-transcribed mRNA catabolic process, deadenylation-dependent decay
